Phenotype: normal DNA-directed DNA polymerase activity
Species: Schizosaccharomyces pombe
Database: PomBase single-locus phenotype annotations
Description: A molecular function phenotype in which the observed rate and other catalytic properties of a DNA-directed DNA polymerase activity are normal (i.e. indistinguishable from wild type).
Identifier: FYPO:0004637
Parent terms: is a normal catalytic activity

Genes whose perturbation gives this phenotype (1):
- cdc27 (DNA polymerase delta subunit Cdc27): cdc27-D6M (partial_amino_acid_deletion, Not assayed or wild type, Enzyme assay data) PMID:12124382
